GO term: phosphatidic acid transfer activity
Species: Canis lupus familiaris
Database: Gene Ontology annotations
Description: Removes a phosphatidic acid from a membrane or a monolayer lipid particle, transports it through the aqueous phase while protected in a hydrophobic pocket, and brings it to an acceptor membrane or lipid particle. Phosphatidic acid refers to a glycophospholipids with, in general, a saturated fatty acid bonded to carbon-1, an unsaturated fatty acid bonded to carbon-2, and a phosphate group bonded to carbon-3.
Identifier: GO:1990050
Synonyms: intermembrane PA transfer activity; phosphatidic acid carrier activity
Parent terms: is a phospholipid transfer activity
Aspect: molecular function
Evidence codes: IBA biological aspect of ancestor; IEA electronic annotation

Genes annotated directly (8):
- A0A8I3MJC5: contributes to, IBA | enables, IEA
- A0A8I3PY06: enables, IBA
- PITPNC1 (phosphatidylinositol transfer protein cytoplasmic 1): enables, IEA
- PLTP (phospholipid transfer protein): enables, IEA
- PRELID1 (PRELI domain containing 1): contributes to, IEA | enables, IBA
- PRELID2 (PRELI domain containing 2): enables, IBA
- PRELID3B (PRELI domain containing 3B): enables, IBA
- TRIAP1 (TP53 regulated inhibitor of apoptosis 1): contributes to, IBA | enables, IEA
